alpha-1,4-glucan glucosyltransferase (UDP-glucose donor) activity
Homo sapiens, Gene Ontology annotations

Catalysis of the reaction: [(1->4)-alpha-D-glucosyl](n) + UDP-alpha-D-glucose = [(1->4)-alpha-D-glucosyl](n+1) + H+ + UDP.

Identifier: GO:0004373
Synonyms: glycogen (starch) synthetase activity; glyucogen (starch) synthase activity
Parent terms: is a alpha-1,4-glucan glucosyltransferase (NDP-glucose donor) activity; is a UDP-glucosyltransferase activity
Aspect: molecular function
Evidence codes: EXP inferred from experiment; IBA biological aspect of ancestor; IDA direct assay; IEA electronic annotation; IMP mutant phenotype; ISS sequence or structural similarity

Genes annotated directly (3):
- EPM2A (EPM2A glucan phosphatase, laforin): enables, IEA
- GYS1 (glycogen synthase 1): enables, EXP PMID:19699667; EXP PMID:35835870; IEA; IBA
- GYS2 (glycogen synthase 2): enables, IDA PMID:1731614; EXP PMID:9691087; IMP PMID:9691087; IEA; 2 more

Complexes and other annotated entities (1):
- Glycogen synthase-glycogenin complex, GYG1-GYS1 variant: enables, IDA PMID:35835870
